UTP11 (Homo sapiens): relations recorded in curated interaction databases

UTP11 interacts with ANAPC15 (BioGRID) [PMID 33961781]; ANKRD50 (BioGRID) [PMID 33961781]; ANOS1 (BioGRID) [PMID 33961781]; APBB1 (IntAct) [PMID 24284412]; APP (IntAct/BioGRID) [PMID 28514442, 33961781]; CCNDBP1 (IntAct) [PMID 31515488]; CEP70 (IntAct/BioGRID) [PMID 25416956]; CFAP141 (BioGRID) [PMID 33961781]; CFTR (IntAct) [PMID 36012204]; CHCHD1 (BioGRID) [PMID 32877691]; CKAP2 (BioGRID) [PMID 33961781]; CRNN (IntAct/BioGRID) [PMID 26186194, 28514442, 33961781]; CXCL6 (BioGRID) [PMID 33961781]; CYCS (BioGRID) [PMID 33961781]; CYREN (BioGRID) [PMID 33961781]; DCPS (BioGRID) [PMID 29478914]; DDX55 (BioGRID) [PMID 33961781]; DNAJC22 (BioGRID) [PMID 33961781]; DPM2 (BioGRID) [PMID 33961781]; EHHADH (BioGRID) [PMID 33961781]; FDCSP (BioGRID) [PMID 33961781]; FGFBP1 (BioGRID) [PMID 33961781]; FOXA1 (BioGRID) [PMID 27926873]; FZR1 (BioGRID) [PMID 33306668]; GAGE2D (BioGRID) [PMID 33961781].
UTP11 interacts with GAGE5 (BioGRID) [PMID 33961781]; GAGE8 (BioGRID) [PMID 33961781]; GNL2 (BioGRID) [PMID 33961781]; H2AJ (BioGRID) [PMID 33961781]; HNF4A (BIND) [PMID 14988562]; IFI16 (BioGRID) [PMID 25693804]; IFI27L1 (BioGRID) [PMID 33961781]; IKZF5 (IntAct/BioGRID) [PMID 28514442, 33961781]; KIAA0408 (BioGRID) [PMID 33961781]; KIF2C (BioGRID) [PMID 33961781]; KLHL41 (IntAct/BioGRID) [PMID 26186194, 28514442, 33961781]; KLK12 (BioGRID) [PMID 33961781]; KRTAP19-7 (BioGRID) [PMID 33961781]; LINC02910 (BioGRID) [PMID 33961781]; LSM12 (BioGRID) [PMID 33961781]; MALL (BioGRID) [PMID 33961781]; MRPL34 (IntAct/BioGRID) [PMID 28514442, 33961781]; MTUS2 (IntAct) [PMID 31515488]; MYC (BioGRID) [PMID 35013218, 36424410]; MYCN (BioGRID) [PMID 35013218]; NDC80 (BioGRID) [PMID 33961781]; OR13C3 (BioGRID) [PMID 33961781]; PEA15 (BioGRID) [PMID 33961781]; PIK3CA (IntAct) [PMID 34591642]; PLEC (IntAct/BioGRID) [PMID 30021884].
UTP11 interacts with PRPS2 (BioGRID) [PMID 33961781]; PSENEN (BioGRID) [PMID 33961781]; RASGRF2 (IntAct/BioGRID) [PMID 32203420]; RBX1 (BioGRID) [PMID 33961781]; RIPK3 (BioGRID) [PMID 29883609]; RNF145 (BioGRID) [PMID 33961781]; RRP15 (BioGRID) [PMID 26344197]; RRP1B (IntAct) [PMID 20926688]; RSL1D1 (IntAct/BioGRID) [PMID 30021884]; S100B (BioGRID) [PMID 33961781]; SAA1 (BioGRID) [PMID 33961781]; SERF2 (BioGRID) [PMID 33961781]; SLITRK2 (BioGRID) [PMID 33961781]; SNIP1 (BioGRID) [PMID 30404004]; SPPL3 (BioGRID) [PMID 33961781]; SPRR3 (BioGRID) [PMID 26186194, 33961781]; STAU1 (BioGRID) [PMID 29395067]; SUMO1 (BioGRID) [PMID 33961781]; THNSL1 (IntAct/BioGRID) [PMID 26186194, 28514442, 33961781]; TMEM14B (BioGRID) [PMID 33961781]; TP53 (BioGRID) [PMID 32807901]; TPX2 (BioGRID) [PMID 33961781]; TRIM25 (BioGRID) [PMID 29117863]; TRIM52 (BioGRID) [PMID 33961781]; TUBA8 (BioGRID) [PMID 33961781].
UTP11 interacts with UBE2O (BioGRID) [PMID 34921745]; UQCR11 (BioGRID) [PMID 33961781]; ZBTB44 (BioGRID) [PMID 33961781]; ZNF677 (BioGRID) [PMID 33961781]; ZRANB1 (BioGRID) [PMID 35944360].